N-acetylmuramoyl-L-alanine amidase activity
Drosophila melanogaster, Gene Ontology annotations

Catalysis of the hydrolysis of the link between N-acetylmuramoyl residues and L-amino acid residues in certain bacterial cell-wall glycopeptides.

Identifier: GO:0008745
Parent terms: is a hydrolase activity, acting on carbon-nitrogen (but not peptide) bonds, in linear amides; is a peptidoglycan muralytic activity
Aspect: molecular function
Evidence codes: IBA biological aspect of ancestor; IDA direct assay; IEA electronic annotation; IKR key residues; ISS sequence or structural similarity

Genes annotated directly (6):
- PGRP-SC1b (Peptidoglycan recognition protein SC1b): enables, IDA PMID:12496260; IEA; ISS; IBA; 1 more
- PGRP-SB2 (Peptidoglycan recognition protein SB2): enables, IEA; IBA; ISS PMID:12496260
- PGRP-SB1 (Peptidoglycan recognition protein SB1): enables, IDA PMID:17046713; IDA PMID:21364998; IEA; IBA
- PGRP-SC1a (Peptidoglycan recognition protein SC1a): enables, IEA; ISS; IBA; ISS PMID:12496260
- PGRP-LB (Peptidoglycan recognition protein LB): enables, IDA PMID:16618604; IDA PMID:34066955; IEA; IBA
- PGRP-SC2 (Peptidoglycan recognition protein SC2): enables, IEA; IBA; ISS PMID:12496260

Shown not to apply (7):
- PGRP-LA (Peptidoglycan recognition protein LA): enables, IKR PMID:12496260
- PGRP-LC (Peptidoglycan recognition protein LC): enables, IKR PMID:12496260
- PGRP-LD (Peptidoglycan recognition protein LD): enables, IKR PMID:12496260
- PGRP-LE (Peptidoglycan recognition protein LE): enables, IKR PMID:12496260
- PGRP-LF (Peptidoglycan recognition protein LF): enables, IKR PMID:12496260
- PGRP-SA (Peptidoglycan recognition protein SA): enables, IKR PMID:12496260
- PGRP-SD (Peptidoglycan recognition protein SD): enables, IKR PMID:12496260
